Fibroblast, Eye
Homo sapiens, CellMarker 2.0

Cell Ontology: CL:0000057
Papers: Multi-species single-cell transcriptomic analysis of ocular compartment regulons. Nature communications 2021 (PMID 34584087)
Tissue: Eye
Condition: normal

Marker genes (2):
- MGP (matrix Gla protein): experiment (PMID 34584087)
- MYOC (myocilin): experiment (PMID 34584087)
